Organism: Rattus norvegicus
Source: Gene Ontology annotations
Aspect: molecular function
Evidence codes: IBA biological aspect of ancestor; IDA direct assay; IEA electronic annotation; IPI physical interaction; ISO sequence orthology; ISS sequence or structural similarity

Genes annotated directly (10):
- Ap2m1 (adaptor related protein complex 2 subunit mu 1): enables, IDA PMID:12121421
- Apob (apolipoprotein B): enables, IBA; ISO
- Apoe (apolipoprotein E): enables, ISS; ISO
- Dab2 (DAB adaptor protein 2): enables, IPI with Lrp2 (occurs in choroid plexus epithelial cell) PMID:16306401
- Lrp2 (LDL receptor related protein 2): enables, IPI with Nherf2 PMID:22349218
- Lrpap1 (LDL receptor related protein associated protein 1): enables, IEA; ISS; IBA; ISO
- Mesd (mesoderm development LRP chaperone): enables, IBA; ISO
- Mmp13 (matrix metallopeptidase 13): enables, IPI with Lrp1 PMID:10514495
- Nherf2 (NHERF family PDZ scaffold protein 2): enables, IPI with Lrp2 PMID:22349218
- Pcsk9 (proprotein convertase subtilisin/kexin type 9): enables, IEA; ISO; ISS PMID:12552133

Genes annotated directly: enables, ISO (12):
- Snx17 (sorting nexin 17)
- Clu (clusterin)
- Lancl1 (LanC like glutathione S-transferase 1)
- Picalm (phosphatidylinositol binding clathrin assembly protein)
- Ap2a1 (adaptor related protein complex 2 subunit alpha 1)
- Ankra2 (ankyrin repeat family A member 2)
- Ldlrap1
- Apbb3 (amyloid beta precursor protein binding family B member 3)
- Apoa5 (apolipoprotein A5)
- Crp (C-reactive protein)
- Dkk1 (dickkopf WNT signaling pathway inhibitor 1)
- Cltc (clathrin heavy chain)

Genes annotated directly: enables, IEA; ISO (4):
- Dnaja1 (DnaJ heat shock protein family (Hsp40) member A1)
- Hsp90b1 (heat shock protein 90 beta family member 1)
- Sacs (sacsin molecular chaperone)
- Syt1 (synaptotagmin 1)

GO term: low-density lipoprotein particle receptor binding
Binding to a low-density lipoprotein receptor.
Identifier: GO:0050750
Synonyms: LDL receptor binding; low-density lipoprotein receptor binding
Parent terms: is a lipoprotein particle receptor binding
